Organism: Homo sapiens
Source: miEAA, NPInter precursor

microRNAs (2):
hsa-mir-107, hsa-mir-6838

microRNA set: CUL4B
